Organism: Mus musculus (genes given as human orthologs)
Source: Harmonizome
observed phenotypes of transgenic mice collected from mouse phenotyping studies

CSHL1, GHR (decreased pituitary gland weight; reduction in the average weight of the compound gland suspended from the base of the hypothalamus (Mammalian Phenotype Ontology, MP_0008938))
STAR (increased circulating corticotropin-releasing hormone level; higher than average amount of CRH in blood; CRH is normally released by the hypothalamus and stimulates the release of corticotropin by the anterior pituitary gland (Mammalian Phenotype Ontology, MP_0001754))
CREBBP, RUNX2, TCOF1 (nasal bone hypoplasia; Underdevelopment of the nasal bone. (Human Phenotype Ontology, HP_0004646))
EDAR (abnormal enamel knot morphology; any structural anomaly of a transient cluster of cells in the central part of the dental epithelium facing the dental mesenchyme, which acts as an organizing center, providing positional information for tooth morphogenesis and regulating the growth of tooth cusps (Mammalian Phenotype Ontology, MP_0010864))
PPARG (increased brown fat cell size; increase in the size of fat cells from the thermogenic form of adipose tissue (Mammalian Phenotype Ontology, MP_0009119))
CTNNB1, EDA, EDAR, EN1, LMNA, TRAF6 (abnormal sweat gland morphology; any structural anomaly of any of the coil glands of the skin that secrete sweat (Mammalian Phenotype Ontology, MP_0000674))
AIP, FOXO3, MEN1, RB1 (increased pituitary adenohypophysis tumor incidence; greater than the expected number of neoplasms in the anterior part of the pituitary that secretes a variety of hormones, occurring in a specific population in a given time period (Mammalian Phenotype Ontology, MP_0010350))
NPR3, PHEX, PNP (abnormal urine nucleotide level; any change in the urinary level of glycosamines consisting of a nucleobase, a five-carbon sugar moiety (ribose or deoxyribose), and may be mono-, di- or triphosphate; this definition includes cyclic-nucleotides (nucleoside cyclic phosphates) (Mammalian Phenotype Ontology, MP_0011476))
CASP4, CXCL6, IL33, NLRP1, PYCARD (decreased interleukin-1 alpha secretion; reduction in the production or release of an interleukin-1 subtype that occurs as a membrane-bound pro-protein form that is cleaved by proteases to form a secreted mature form; both membrane-bound and secreted forms of interleukin-1alpha are biologically active (Mammalian Phenotype Ontology, MP_0008655))
SH2D3C, TBR1 (olfactory bulb hypoplasia; underdevelopment or reduced size, usually due to a reduced number of cells, of the forebrain region that coordinates neuronal signaling involved in the perception of smell (Mammalian Phenotype Ontology, MP_0010059))
FGF10, IGF2R (abnormal branching involved in preterminal bronchiole morphogenesis; anomaly in the process in which the branched structure of the preterminal bronchioles are generated and organized (Mammalian Phenotype Ontology, MP_0011029))
IRF1, ITGB2, NLRP3, OLFM4, TP53 (abnormal circulating interleukin-3 level; anomaly in the amount in the blood of a multilineage cell growth factor secreted by lymphocytes, epithelial cells and astrocytes which stimulates clonal proliferation and differentiation of various types of blood and tissue cells (Mammalian Phenotype Ontology, MP_0008622))
FEM1B, FGFR2, HOXA13, NKX3-1 (abnormal prostate gland duct morphology; any structural anomaly of the minute canals that pass the prostatic secretions to the urethra (Mammalian Phenotype Ontology, MP_0009734))
DCLRE1C, FOXN1 (absent thymus cortex; lacking the outer part of the thymus lobule which surrounds the medulla and is normally composed of closely packed lymphocytes (Mammalian Phenotype Ontology, MP_0010250))
CHUK, IP6K2, PDGFRA (esophagus hyperplasia; overdevelopment or increased size, usually due an increased number of cells of the esophagus (Mammalian Phenotype Ontology, MP_0004546))
HOXB6, RIPPLY2, UNCX (absent proximal rib; missing part of rib structures near the spine, ribs do not contact vertebrae (Mammalian Phenotype Ontology, MP_0000152))
HEY2 (absent interventricular septum membranous part; absence of the membranous portion of the wall between the two lower chambers of the heart (Mammalian Phenotype Ontology, MP_0008824))
ADM, GCM1, GJB3, LLGL2, MYH9, TGIF1 (abnormal placenta intervillous maternal lacunae morphology; any structural anomaly of the spaces of the placenta occupied by maternal blood, into which the fetal labyrinth villi project (Mammalian Phenotype Ontology, MP_0011525))
CCL3L3, CCR1, CFH, FAS, IKZF3 (abnormal type iii hypersensitivity reaction; anomaly in the tissue injury mediated by immune complexes; generally involves immune complexes formed in the blood via Abs encountering circulating Ag-Ab complexes then deposit in tissues (especially blood vessels and glomeruli), induce complement activation, and result in tissue injury (Mammalian Phenotype Ontology, MP_0002533))
IFT172, NOG, RAB25, RIPK4, SOX2 (esophageal atresia)
EGFR, HR, SCARF1, TGM3 (loss of vibrissae; inability to retain the stiff hairs that project from the face around the nose of most mammals, and which act as touch receptors (Mammalian Phenotype Ontology, MP_0001280))
TBX18, ZEB1 (small intervertebral disk; reduced size of the cartilaginous and gelatinous structure found between vertebrae (Mammalian Phenotype Ontology, MP_0004682))
EDAR, SOX2 (abnormal anterior lingual gland morphology; any structural anomaly of the small glands located near the apex of the tongue on either side of the frenulum (Mammalian Phenotype Ontology, MP_0009518))
ALDH1A2, TBX1, VEGFA (cervical aortic arch; The aortic arch extends into the soft tissues of the neck before turning down into to become the descending aorta. (Human Phenotype Ontology, HP_0011588))
FANCL, HOXA13, KISS1R (abnormal uterine cervix size; anomaly in the size of the lower opening of the uterus to the vagina (Mammalian Phenotype Ontology, MP_0009225))
DCK, PTPN22 (increased effector memory cd8-positive, alpha-beta t cell number; increased number of CD8-positive, alpha beta memory T cells with the phenotype CCR7-negative, CD127-positive, CD45RO-positive, and CD25-negative (Mammalian Phenotype Ontology, MP_0010850))
RNF128 (increased interleukin-21 secretion; increase in the production or release of a pleiotropic cytokine that regulates immunoglobulin production, plasma cell and Th17 T cell differentiation, CD8+ T cell expansion, and inhibits antigen presentation by dendritic cells (Mammalian Phenotype Ontology, MP_0009057))
NCOA6 (increased sebaceous gland number; greater than normal numbers of the holocrine glands that secrete sebum into the hair follicles, or in hairless areas into ducts (Mammalian Phenotype Ontology, MP_0013191))
LHCGR, NPR2, WWOX (thin uterine horn; reduced thickness of either one of the pair of tubular extensions from the uterine body where the uterus and the uterine tubes meet (Mammalian Phenotype Ontology, MP_0009088))
AQP7, TP53 (enhanced cellular glucose import; improved ability of a cell to take in glucose from the environment (Mammalian Phenotype Ontology, MP_0003927))

Collection: MPO Gene-Phenotype Associations
